GO term: cerebellar climbing fiber to Purkinje cell synapse
Species: Mus musculus
Database: Gene Ontology annotations
Description: A synapse of a climbing fiber onto the dendrites of a Purkinje cell in cerebellum. The climbing fiber originates from the inferior olivary nucleus of the medulla oblongata.
Identifier: GO:0150053
Synonyms: cerebellar climbing fibre to Purkinje cell synapse
Parent terms: is a asymmetric, glutamatergic, excitatory synapse
Aspect: cellular component
Evidence codes: IDA direct assay; IMP mutant phenotype

Genes annotated directly (11):
- Plxna4 (plexin A4): is active in, IDA PMID:24831527; IMP PMID:24831527
- Tmem240 (transmembrane protein 240): is active in, IDA PMID:32002801
- C1ql1 (complement component 1, q subcomponent-like 1): is active in, IDA PMID:25611509; IMP PMID:25611509
- C1ql2 (complement component 1, q subcomponent-like 2): is active in, IDA PMID:25611509; IMP PMID:25611509
- Grn (granulin): is active in, IDA PMID:29398357; IMP PMID:29398357
- Itgb1 (integrin beta 1 (fibronectin receptor beta)): is active in, IDA PMID:24831527; IMP PMID:24831527
- Mgll (monoglyceride lipase): is active in, IDA PMID:22783023; IMP PMID:22783023
- Sort1 (sortilin 1): is active in, IDA PMID:29398357; IMP PMID:29398357
- Sema3a (sema domain, immunoglobulin domain (Ig), short basic domain, secreted, (semaphorin) 3A): is active in, IDA PMID:24831527; IMP PMID:24831527
- Plxnc1 (plexin C1): is active in, IDA PMID:24831527; IMP PMID:24831527
- Adgrb3 (adhesion G protein-coupled receptor B3): is active in, IDA PMID:25611509; IMP PMID:25611509
